Organism: Homo sapiens
Source: DisGeNET, all sources
Class: Congenital Abnormality

Score 0.1 to 0.3 (97):
TGFBR1, TGFBR2, BIN1, ATP6V1B2, BGN, BMP4, CDC6, CDH11, COL4A1, DAG1, DDX3X, DHCR24, EDN1, EYA1, FKTN, FGF14, FGFR2, GLI3, GNAI3, HYAL1, IRF6, KCNH1, SMAD3, SMAD4, ORC1,
ORC4, PGM1, PLCB4, RPL5, RYR1, SHH, SIX1, SIX3, SMS, SON, TBX1, TBCE, TTN, UBB, ARID1A, CDC45, TP63, LARGE1, RECQL4, PIGL, SKIC3, EIF4A3, PTDSS1, AMMECR1, ALG3,
SPEG, RXYLT1, POMT1, SRCAP, TXNL4A, B4GAT1, B4GALT7, SMCHD1, SPECC1L, HAAO, KAT6B, ORC6, TCTN3, PHGDH, PGAP2, POMT2, PSAT1, TBX22, GMNN, BCOR, SETD5, POMGNT1, PIGV, GRHL3, PIEZO2,
NSD1, FTO, FKRP, TMEM231, CDT1, DDX59, POMK, PIGO, POMGNT2, PIGY, SELENOI, SLC39A13, PGAP3, TBCK, AMER1, B3GALNT2, HYLS1, STAC3, PIGW, KIF7, CRPPA, RNU4ATAC

Disease: Bifid uvula
UMLS: C4551488
